Relations of Saccharomyces cerevisiae LCD1 in curated interaction databases, through Pathway Commons

LCD1 interacts with ADH2 (IntAct/BioGRID) [PMID 11805837]; ADH5 (IntAct/BioGRID) [PMID 11805837]; CCR4 (BioGRID) [PMID 29158339]; DNA2 (IntAct/BioGRID) [PMID 11805826, 16429126]; INO80 (BioGRID) [PMID 26798134]; MSH2 (IntAct) [PMID 16429126]; MSH3 (IntAct) [PMID 16429126]; MSH6 (IntAct/BioGRID) [PMID 11805826, 16429126]; PGK1 (IntAct) [PMID 16429126]; RAD51 (IntAct) [PMID 16429126]; RAD52 (IntAct) [PMID 16429126]; RTF1 (BioGRID) [PMID 26798134].